# MSppppp

Organism: Caenorhabditis elegans
Source: Alliance of Genome Resources curated wild-type expression

embryonic cell

Genes expressed here (3):
- hlh-2 (Helix-loop-helix protein hlh-2): (Nematoda Life Stage, immunohistochemistry) PMID:9187144
- elt-6 (Transcription factor elt-6): (Nematoda Life Stage, in situ reporter) PMID:11532911
- egl-18 (Putative transcription factor egl-18): (Nematoda Life Stage, in situ reporter) PMID:11532911

Identifier: WBbt:0006016
Parent terms: is a embryonic cell
